GO term: negative regulation of myeloid dendritic cell activation
Species: Canis lupus familiaris
Database: Gene Ontology annotations
Description: Any process that stops, prevents, or reduces the frequency, rate or extent of myeloid dendritic cell activation.
Identifier: GO:0030886
Synonyms: down regulation of myeloid dendritic cell activation; down-regulation of myeloid dendritic cell activation; downregulation of myeloid dendritic cell activation
Parent terms: is a negative regulation of leukocyte activation; is a regulation of myeloid dendritic cell activation
Regulates: negatively regulates myeloid dendritic cell activation
Aspect: biological process
Evidence codes: IEA electronic annotation

Genes annotated directly (1):
- HAVCR2 (hepatitis A virus cellular receptor 2): involved in, IEA
